Organism: Rattus norvegicus
Source: Gene Ontology annotations
Aspect: biological process
Evidence codes: IEA electronic annotation; ISO sequence orthology; ISS sequence or structural similarity

Genes annotated directly (5):
- Csf2 (colony stimulating factor 2): involved in, IEA; ISO
- Pla2g3 (phospholipase A2, group III): involved in, IEA; ISO
- Pla2g5 (phospholipase A2, group V): involved in, ISS; ISO
- Prkch (protein kinase C, eta): involved in, ISS; IEA; ISO
- Tnf (tumor necrosis factor): involved in, IEA; ISO

Genes annotated directly: involved in, ISO (12):
Agt, Agtr1a, Alox15b, Apob, Csf1, Il18, Il1b, Mapk9, Mir185, Msr1, Nfkb1, Pf4

Genes annotated directly: acts upstream of, ISO | involved in, ISO (4):
- Cd36 (CD36 molecule)
- LOC134486712 (platelet glycoprotein 4-like)
- Lpl (lipoprotein lipase)
- Cd36l1 (CD36 molecule like 1)

GO term: positive regulation of macrophage derived foam cell differentiation
Any process that increases the rate, frequency or extent of macrophage derived foam cell differentiation. Macrophage derived foam cell differentiation is the process in which a macrophage acquires the specialized features of a foam cell. A foam cell is a type of cell containing lipids in small vacuoles and typically seen in atherosclerotic lesions, as well as other conditions.
Identifier: GO:0010744
Parent terms: is a regulation of macrophage derived foam cell differentiation; is a positive regulation of cell differentiation
Regulates: positively regulates macrophage derived foam cell differentiation
